microRNA set: CCDC28A
Species: Homo sapiens
Database: miEAA, NPInter mature

microRNAs (32):
hsa-miR-3166 hsa-miR-26b-3p hsa-miR-195-3p hsa-miR-15b-3p hsa-miR-130a-3p hsa-miR-4311 hsa-miR-216b-5p hsa-miR-4465 hsa-miR-23b-3p hsa-miR-23a-3p hsa-miR-497-3p hsa-miR-6838-5p hsa-miR-1297 hsa-miR-539-5p hsa-miR-26a-2-3p hsa-miR-146b-3p hsa-miR-605-5p hsa-miR-3135a hsa-miR-619-3p hsa-miR-196a-3p hsa-miR-424-3p hsa-miR-1470 hsa-miR-338-3p hsa-miR-145-3p hsa-miR-15a-3p
hsa-miR-498-5p hsa-miR-339-3p hsa-miR-548l hsa-miR-3065-3p hsa-miR-586 hsa-miR-16-1-3p hsa-miR-3161
